Organism: Homo sapiens
Source: miEAA, miRTarBase mature

microRNAs (1):
hsa-miR-193b-3p

microRNA set: EEFSEC
